Organism: Homo sapiens
Source: Rat Genome Database disease ontology annotations
Evidence codes: IAGP association of genotype and phenotype

Genes annotated directly (2):
- MORC2 (MORC family CW-type zinc finger 2): IAGP from ClinVar; IAGP from OMIM; IAGP from ClinVar PMID:25741868; 1 more
- NKAP (NFKB activating protein): IAGP from ClinVar PMID:25741868

Disease: DEVELOPMENTAL DELAY, IMPAIRED GROWTH, DYSMORPHIC FACIES, AND AXONAL NEUROPATHY
A complex neurologic disorder characterized by impaired motor and intellectual development, hypotonia, poor overall growth, usually with short stature and microcephaly, and subtly dysmorphic facial features. Affected individuals have distal muscle weakness and muscle atrophy resulting in delayed acquisition of motor skills and persistent gait abnormalities.
Identifier: DOID:9001354
Synonyms: DIGFAN
Parent terms: is a axonal neuropathy; is a Facies; is a Developmental Disabilities
